Organism: Homo sapiens
Source: Harmonizome dataset DisGeNET Gene-Disease Associations
Set type: disease
Association: gene-disease associations curated from genetic association studies
Measurement: genetic association by data aggregation from genome-wide association and other genetic association studies

Genes (8):
- OXTR (oxytocin receptor)
- MCL1 (MCL1 apoptosis regulator, BCL2 family member)
- LEP (leptin)
- OPRM1 (opioid receptor mu 1)
- LEPR (leptin receptor)
- TIRAP (TIR domain containing adaptor protein)
- CLU (clusterin)
- DRD2 (dopamine receptor D2)

Gene list: Food Addiction
Link: https://www.disgenet.org/browser/0/1/0/C4505163
